FYN (FYN proto-oncogene, Src family tyrosine kinase)
Homo sapiens, KEA3, HIPPIE library

Content: binding partners from HIPPIE

Interacting proteins (408):
ABCE1, ABI1, ABL1, ABL2, ABLIM3, ACBD7, ACP1, ACTN1, ADAM15, ADD2, AIRE, AKAP6, ANKRD12, ANLN, APOL5, ARHGAP32, ARHGAP33, ARHGEF11, ARHGEF7, ARNT, ASAP1, ASAP2, ASB16, ATXN1, BAZ2A,
BCAR1, BCL3, BET1, BLNK, BMP8B, BRCA2, BRPF3, BTK, C6, C7orf25, C8orf33, CACNA1F, CASP3, CASP8, CAST, CAV1, CAV3, CBL, CBLB, CBLC, CCDC8, CCKBR, CCNL2, CCR10, CD19,
CD2, CD226, CD244, CD247, CD28, CD2AP, CD36, CD3E, CD3G, CD4, CD44, CD48, CD5, CD55, CD79A, CD79B, CD86, CD8A, CDC27, CDC37, CDCP1, CDH1, CDK1, CDK5, CDKL5,
CELSR3, CENPA, CENPV, CHAF1A, CHRNA7, CKAP5, CLTC, CMA1, CNN1, CNN3, CNTFR, CNTN1, CNTNAP1, CRK, CSF1R, CSF2RB, CSK, CSMD2, CSTA, CTLA4, CTNNB1, CTNND1, CTNND2, CXCL13, CYP4F2,
DAB2, DAG1, DAPP1, DCBLD2, DDX41, DKKL1, DLG4, DLGAP1, DLGAP2, DLGAP3, DLGAP4, DLX4, DNASE1L2, DNM3, DOCK1, DOCK3, DOK1, DOK3, DOK4, DUSP15, EFS, EGF, ENO1, EPB41L3, EPHA1,
EPHA3, EPHA4, EPHA5, EPHA6, EPHA8, EPHB1, EPHB3, EPS15, ERBB2, ERBB4, EVL, EXTL3, F2RL2, FAM110A, FANCA, FARP2, FAS, FASLG, FCER1G, FCER2, FCGR2A, FCGR2B, FES, FGFR2, FLNA,
FLNC, FLOT1, FLOT2, FLT1, FLT3, FN1, FNBP4, FOXF2, FRK, FYB1, FYN, G3BP1, GAB3, GAD1, GCFC2, GJB7, GNB1, GNG2, GNS, GP6, GPR45, GPR63, GRAP, GRB10, GRB2,
GRIN1, GRIN2A, GRIN2B, GRM1, GSTZ1, GTF3A, GUCY2D, HAVCR1, HAVCR2, HCK, HCN2, HCN4, HDAC6, HEXA, HEXIM1, HNRNPK, HNRNPR, HOXB5, HSP90AA1, HSP90AB1, HTR6, IFITM3, IKBKG, IL1B, IL2RB,
IL3RA, IL7R, IRS1, ISG20L2, ITCH, ITGB4, ITK, ITPR1, JAK1, JAK2, JUP, KCNA2, KCNA4, KCNA5, KCNJ4, KDM1A, KDR, KHDRBS1, KIT, KMT2B, LARP7, LAT, LCK, LCP2, LIMK1,
LRBA, LRRIQ1, LTBP2, MAG, MAP2, MAPRE1, MAPT, MCAM, MED14, MED21, MED28, MEPE, MKI67, MOS, MS4A1, MTUS2, MYH9, MYO18A, NBEA, NCAM1, NCK1, NCKAP5, NCKIPSD, NDFIP2, NEDD4,
NEDD9, NEK8, NELFB, NFASC, NFS1, NKX2-1, NMT1, NOS1AP, NPHS1, NPVF, NR3C1, NTRK2, OCRL, ORC1, PAG1, PAK2, PAX3, PAX7, PCDHGC3, PDCD6IP, PDE4D, PDGFRB, PDIA2, PDSS2, PECAM1,
PIK3CB, PIK3R1, PIK3R2, PIK3R3, PKD1, PLAUR, PLCG1, PLCG2, PLD2, PMS2, POLD1, PPP1R12A, PPP1R3D, PRICKLE3, PRKCD, PRKCE, PRKCH, PRKCI, PRKCQ, PRKCZ, PRMT6, PRUNE2, PRX, PTK2, PTK2B,
PTPN11, PTPN4, PTPN5, PTPRA, PTPRC, PTPRD, PTPRE, PTPRF, PTPRZ1, PXN, RAF1, RAPGEF1, RASA1, RIMS1, RIMS2, RIN3, RND1, RP1L1, RPL10, RPP38, RPS6KA2, RPS6KA3, RRAS, RTN4, SCARF2,
SDC3, SELENON, SEMA7A, SF3B4, SH2B2, SH2D1A, SH3BP2, SH3GL1, SH3KBP1, SHC1, SHROOM2, SIT1, SKAP1, SKAP2, SLAMF1, SLC24A1, SLC25A11, SLC25A41, SLC4A8, SNCA, SNX12, SNX17, SNX3, SNX8, SOCS1,
SOS1, SOS2, SP1, SPHK1, SPHK2, SPN, SRC, STAT1, STAT3, SUV39H1, SUV39H2, SYK, SYNJ2, TAMALIN, TCAP, TDRD1, TGOLN2, THY1, TMEM132A, TMEM185A, TNF, TNFRSF10B, TNFRSF1A, TNK2, TNNT1,
TOM1L1, TRAF6, TRAIP, TRAT1, TRPC6, TRPV4, TSKS, TSNAX, TUBA1B, TUBA3C, TUBA4A, TULP1, TULP4, TXK, TYK2, TYRO3, UHRF2, UNC119, UNC5C, VAV1, VAV2, VPS13A, WAS, WASF1, WASF2,
WASL, WBP11, WIPF1, WNK2, XRCC1, YES1, ZAP70, ZNFX1
